# ZNF831 (zinc finger protein 831)

Organism: Homo sapiens
Source: ChEA3 tissue library, upper GI
Content: genes co-expressed with the factor in samples of this tissue

Co-expressed genes (300):
AC010646.3, RP4-581O6.1, RP11-511H9.3, MTND2P8, RP5-890O15.3, RP11-529H20.3, AC093106.4, MRPS31P4, RP1-199J3.5, HACD1, RAB38, AC093698.1, CTD-2287O16.1, FAM197Y9, BRMS1L, LRRC37BP1, WNT11, HOXB8, ANO5, RECQL4, RP11-302F12.1, ZFP90, SNX31, UBE2J2, RP11-815J4.6,
SP140, LILRA4, PTPRQ, SNURF, ZNF728, DMBX1, SMIM2, MT1JP, LINC00674, L3MBTL2, AK1, RAC2, MT1M, CTC-425K20.1, LY6L, UBE2Q2P6, RP11-123K3.4, PLEKHO1, RCAN2, ETNK2, DDHD2, RPL23AP51, TRAF3IP3, PFN1P10, PARP1P2,
PRAC2, RP11-419C5.2, RP11-440I14.4, RP13-210D15.9, RP11-132M7.2, RP11-763B22.3, RPL29P23, RP11-119D9.4, CSPG4P13, ST3GAL1P1, RP11-100G15.12, AC114737.3, TRGV2, AC004381.8, OOSP1, RBMY2CP, RBMY2DP, RP11-885B4.2, SIGLEC17P, RP11-113K21.3, OR1H1P, PRR13P1, SIGLEC6, LAP3, CTC-312O10.2,
RP11-231I13.2, IGKJ2, IGKJ4, AGAP13P, IGKJ1, C5orf67, AC096579.13, SIGLEC22P, CTD-2547E10.6, GPR79P, OR5BK1P, DPPA2P4, SNX18P26, CYP4A26P, OR7E28P, NUP210P3, RP11-23J9.7, RP11-403I13.9, ACOT6, CTC-250P20.2, NAA60, RP11-369J21.13, CLDN34, RP11-58C22.1, PCBP2P1,
RP11-84A14.6, RP11-55J15.2, GRIFIN, RP11-141C7.5, RP11-96A1.4, CTD-2285G11.1, RP11-69H7.2, NRN1L, MT1CP, RP11-645C24.4, SPDYE18, AC010642.2, KRT18P60, PKD1L3, TRBV27, RP11-1036E20.7, ANTXRL, AC007272.3, RP11-265D19.6, RP11-690I21.3, AL450992.6, NBPF5P, PPP1R2P1, AP005242.1, HHATL,
MED28P7, TSSK2, TSSK1B, AC003958.1, KRT41P, AQP2, RP11-23J9.6, ANKRD20A17P, MRPS6P2, IGHGP, CPO, OR52V1P, WHR1B, MT1DP, TUBA3E, CH17-478G19.2, NIPA2P1, RP11-236F9.2, KRT18P7, RP11-1221G12.2, RBMY2BP, ANTXRLP1, ZNF705EP, PRSS51, RP11-392E22.5,
TRGV5, TMSB4XP6, RP11-403P17.5, IGKV1D-33, RP11-193F5.4, CYP4F25P, XXBAC-BPG181B23.6, RPL23AP1, SAA4, LDC1P, RP11-15B24.3, PGBD4P3, KRTAP5-2, PDZK1P1, RP11-303G3.6, RP3-511B24.5, RP11-702H23.2, RP11-274B21.13, IFITM4P, XXBAC-BPG32J3.20, LGALS9C, AC131097.4, RP11-495P10.10, DEFB109B, AP002884.2,
NBPF7P, GKN3P, OR6E1P, OR8T1P, DDIT4L, BMS1P7, IMPA1P1, HCG22, FRG2KP, RP11-157L3.6, REG3G, SFTA3, TRGV3, SPATA20P1, SAA2-SAA4, MTATP6P29, AC018804.6, TRGV1, GCSHP3, OR5BT1P, OR6F1, UBE2L4, CDRT15, UBE2L2, TRGV4,
KRT37, RP11-403I13.4, PARP4P3, CTD-2575K13.6, UMOD, RP11-73B2.6, AC068831.11, TTN, BP-2171C21.2, RP11-119F19.4, ADAM21, RP5-1173I20.1, RTL1, HMG20B, AC007389.1, TRIM17, BMS1P21, AC027682.1, RP11-65N13.6, BMS1P3, AC010547.9, RP11-346J10.2, RP13-228J13.10, LRRC37A15P, DRC11L,
FAM25BP, TPBGL, HNRNPA1P7, MYBPC1, CCND2P1, RNY4P13, RP11-404P21.9, ORM1, CTD-2313N18.7, MAGEB17, HPD, AC144568.4, RNF2P1, RP11-262H14.11, SYT14P1, RP11-402G3.5, RBBP4P2, RP5-1065J22.4, TUBA3D, CALML3, RAB40AL, GFRAL, RP1-172N19.1, RP11-192N10.2, RBMY2AP,
CATSPERZ, RP11-848G14.2, AF001550.9, CYP2G1P, AC055876.1, SPTLC1P1, VENTXP6, EIF4BP2, RP11-12A20.11, RP11-402G3.3, ZNF518A, AC073464.7, RP3-465N24.5, UOX, RP11-343C2.9, UBE2Q2P11, CEACAM20, IGHE, HMGN2P27, NUS1P2, DUXAP8, ANKRD18CP, IGKJ3, FAM90A12, RP11-403F21.4,
RP11-50E11.2, FAM238A, PPP1R2P2, SERTM2, KCNK4, TRAJ53, OR5BA1P, MCM5, FDPSP7, RP11-506K19.1, LILRA3, KRT8P46, RPSAP65, LDHAL6B, VWFP1, C3orf85, MYOT, RP11-613H2.1, SLC25A24P1, AKR1C8, HMGN2P20, RP11-346M5.1, ENPP7P4, ZP3RP, HSFY2
